Gene set: PMC4182888-12864 2014 6490 MOESM16 ESM.xlsx-up-mRNA-Unnamed 8
Species: Homo sapiens
Database: Enrichr library Rummagene signatures
Study: PMC4182888
Set type: gene sets mined from supplementary tables of open-access papers
Resource: https://rummagene.com/

Labelled up (376):
ABCA1, ABCD1, ACSS2, ACTG2, ADAMDEC1, ADAP2, ADGRA2, ADGRV1, ADRB1, AGRN, AHRR, AICDA, ANO6, ANO7, AP3S2, APH1B, ARHGAP18, ARL11, ARL6IP1, ARRDC4, ASGR1, ATG7, ATP6AP1, ATP6V1A, ATP8B3,
ATRN, AVL9, AZI2, B3GNT5, BCAS1, BEST3, BLTP3B, BPNT2, BRCA1, BTNL2, C8orf44-SGK3, CALCRL, CALML4, CAMSAP2, CANX, CAV1, CBX5, CCDC159, CCDC77, CCDC88A, CD109, CD9, CDC50A, CEP170, CEP72,
CFAP58, CHD2, CHRFAM7A, CHRNA7, CHST15, CIDEC, CIRBP, CLCN5, CLEC1A, CLIC4, CLMN, CMTM4, CNNM4, COL9A1, CPD, CRAT, CREG1, CTNNA1, CTNND1, CTSH, CTTNBP2NL, CXCL14, CYB5R3, CYBRD1, CYFIP1,
DAW1, DCAF6, DENND10, DENND10P1, DENND11, DENND1B, DESI1, DISC1, DMXL2, DNAAF9, DNAL1, DNASE1L1, DNMBP, DOCK4, DOCK5, DOK1, DONSON, DRAM1, EFNA4, ELOVL3, EMC3, EMP2, ERI1, ERO1A, EYA3,
F11R, F3, FADS1, FAM114A1, FAM149B1, FAM161B, FAM174A, FAM234B, FBXL12, FCHO2, FES, FEZ2, FGD4, FGD6, FGFR1, FLCN, FLVCR2, FRY, FSCN1, FSTL3, FZD3, GALNS, GINS4, GLIPR2, GNA12,
GNS, GRB2, GSTT2, GSTT2B, H1-0, H2BC13, HAL, HBEGF, HCK, HEXA, HIP1, HIPK2, HNMT, HSDL1, HSDL2, IFI30, IFNAR1, IGSF3, IL13RA1, IL1A, ING5, INTS11, IRAK3, ITPRIPL2, ITSN1,
KALRN, KANK2, KCNA7, KCNE5, KIF13B, KIF1B, KLB, KLHL2, KLHL8, KMO, KREMEN1, LAMP3, LASP1, LCOR, LCORL, LEPR, LEPROT, LHFPL6, LIF, LILRA1, LILRA2, LILRA3, LILRA4, LILRA6, LILRB1,
LILRB2, LILRB5, LMAN2L, LRRC27, LRRC55, LTA4H, LTBR, LYNX1, LYNX1-SLURP2, MAFG, MAGT1, MAML3, MCFD2, MED20, MEGF9, METTL6, MGAM, MGLL, MITF, MKNK1, MLEC, MMP19, MOB3B, MOSPD2, MPC2,
MPZL1, MS4A14, MTF1, MTMR4, MUSK, MYO1E, MYO5C, MYOM1, NACC1, NBR1, NCF1, NCF1B, NCF1C, NCF2, NEDD4L, NEU1, NFASC, NFYA, NGEF, NMNAT1, NPHP3, NPTX1, NRBF2, NRP1, NRSN2,
NT5DC2, OAZ2, OPN3, P4HA2, PAK1, PAM, PAPLN, PAQR5, PATE1, PAX6, PCGF3, PCNX2, PCNX4, PDE4DIP, PDK4, PDLIM5, PEX11A, PHC2, PHLDA1, PHLDA3, PHTF1, PIK3R2, PINK1, PIWIL4, PKD1,
PKD2, PLCB1, PLCD3, PLEKHO2, PLOD1, PLXNB2, PPM1F, PPP4C, PSAP, PSCA, PSD3, PTGFRN, PTPRD, PTPRJ, QSOX1, QTMAN, RAB28, RAB3D, RAP1GAP2, RAP2B, RBBP5, RBM47, RENBP, RER1, REV3L,
RFC2, RGL1, RHBDF1, RNF121, RPS6KA1, RRM2B, RSPH9, RTL5, RTN4, RYBP, S100Z, SAMD4B, SCUBE1, SDC4, SDF2, SEMA3C, SERTAD2, SGK3, SH3BGRL3, SH3BP2, SH3RF1, SHKBP1, SHTN1, SIPA1L2, SIRT6,
SIRT7, SKAP2, SLC25A13, SLC25A27, SLC31A1, SLC39A7, SLC44A1, SLC60A2, SLC66A3, SLC9D1, SMC1A, SNX21, SNX27, SNX30, SPIRE1, SQLE, SRGAP2, SRRM3, SSX1, SSX2, SSX2B, SSX3, SSX4, SSX4B, SSX5,
SSX6P, SSX7, SSX8P, SSX9P, ST3GAL6, ST8SIA4, STX2, STXBP1, SULF2, SYCE3, SYT2, TBC1D12, TCFL5, TENT5A, TESK2, TET2, TFE3, TFEC, TMEM106A, TMEM107, TMEM144, TMEM170B, TMUB2, TNFRSF8, TPTE,
TPTE2, TRIM39, TRIOBP, TRIP10, TTPAL, TTYH3, TWSG1, TYROBP, UBE2Z, UBE3D, UTRN, VAMP3, VRK2, WBP1L, WIPF2, WNT9A, ZBTB34, ZBTB40, ZBTB47, ZDHHC22, ZFPL1, ZNF266, ZNF521, ZNF561, ZNF562,
ZNF697
